Organism: Mus musculus
Source: Mouse Genome Informatics, Mammalian Phenotype annotations of single-gene genotypes

Genes whose perturbation gives this phenotype (14):
- Esrrg (estrogen-related receptor gamma): Esrrg<tm1Rev>/Esrrg<tm1Rev> PMID:21138943
- Clec4n (C-type lectin domain family 4, member n): Clec4n<tm1Yiw>/Clec4n<tm1Yiw> PMID:20493731
- Tshz3 (teashirt zinc finger family member 3): Tshz3<tm1Lafa>/Tshz3<tm1Lafa> PMID:18776146
- Invs (inversin): Invs<inv>/Invs<inv> PMID:9771707
- Ace (angiotensin I converting enzyme): Ace<tm1Mcf>/Ace<tm1Mcf> PMID:8598926; Ace<tm4Keb>/Ace<tm4Keb> PMID:12637363; Ace<tm9Keb>/Ace<tm9Keb> PMID:21115616
- Nfat5 (nuclear factor of activated T cells 5): Nfat5<tm1Rao>/Nfat5<tm1Rao> PMID:14983020
- Crim1 (cysteine rich transmembrane BMP regulator 1): Crim1<Gt(KST264)Byg>/Crim1<Gt(KST264)Byg> PMID:22488641
- Mocs2 (molybdenum cofactor synthesis 2): Mocs2<tm1(KOMP)Vlcg>/Mocs2<tm1(KOMP)Vlcg> PMID:27138983
- Pdgfra (platelet derived growth factor receptor, alpha polypeptide): Pdgfra<tm12.1Sor>/Pdgfra<+> PMID:19217431; Pdgfra<tm13.1Sor>/Pdgfra<+> PMID:19217431
- Tns1 (tensin 1): Tns1<tm1Efu>/Tns1<tm1Efu> PMID:9087448
- Aqp2 (aquaporin 2): Aqp2<cph>/Aqp2<cph> PMID:16641094
- Fstl1 (follistatin-like 1): Fstl1<tm1.1Nju>/Fstl1<tm1.1Nju> PMID:22485132
- Mocos (molybdenum cofactor sulfurase): Mocos<em2(IMPC)Ics>/Mocos<em2(IMPC)Ics> PMID:35372998
- Mitf (melanogenesis associated transcription factor): Mitf<Tg(Tff3-Tmem207)2Tamo>/Mitf<+> PMID:28666097

Further genes annotated to more specific terms (134):
4933425B07Rik, Adamts1, Aga, Agt, Agtr2, Aprt, Atp6v0a4, Avpr2, b2b1200.2Clo, b2b1200Clo, b2b1291.2Clo, b2b1291Clo, b2b1298Clo, b2b134Clo, b2b1430Clo, b2b1511.1Clo, b2b1511Clo, b2b1941Clo, b2b2187Clo, b2b2289Clo, b2b2350Clo, b2b243.2Clo, b2b243Clo, b2b386.2Clo, Bmp4,
Bmp5, Bmpr2, Bsnd, Ccdc39, Cdkn1c, Chrm3, Chrna3, Clcnkb, Cldn4, Clmp, Cntrl, Col4a1, Cxcr4, Cyp2c23, Dact1, Dcn, Dh, Dis3l2, Dlg1, Dnah11, Dnah5, Dnm2, Dock1, Dvl3, Dym,
Elp1, Ephb4, Faim2, Fgf10, Fgf7, Foxc1, Foxd2, Fryl, Gata2, Gen1, Gldc, Gne, Gpc3, Hivep3, Hoxa13, Hspa4l, Htr3a, hydro, Id2, Impa2, Ins2, kavh, Kcnj1, Kctd13, Lamc1,
Lepr, Lgmn, Lifr, Lrp2, Lrrc8a, Lx, Lzts2, m10Anu, m2Anu, m3Anu, Mapk7, Met, Mmp14, Mmp17, mpc87H, Myh11, Ndst1, Nedd4l, Neu1, Nfia, Pax2, Pex1, Pigv, Pja2, Plxnb2,
Porcn, Psap, Ptgs2, Ren1, Ret, Robo1, Scarb2, Sestd1, Sgsh, Slc12a1, Slc2a9, Slc3a1, Slc41a3, Slc7a9, Slit2, Sls, Sptb, Tgfb2, Timp3, Tmem132a, Umod, Uox, Upk2, Upk3a, ur,
Vamp5, Vamp8, Wls, Wwtr1, Xpl, Xylt2, Zbtb14, Zfp366, Zng1

Phenotype: abnormal kidney pelvis morphology
any structural anomaly of the area at the center of the kidney formed by convergence of the major calices where urine collects and is funneled into the ureter
Identifier: MP:0004194
Synonyms: abnormal pelvis of ureter morphology; abnormal renal pelvis morphology
Parent terms: is a abnormal kidney morphology
Child terms with annotated genes: hydronephrosis (133); abnormal kidney papilla morphology (18); abnormal kidney calyx morphology (9); abnormal kidney pelvis smooth muscle morphology (1); abnormal kidney pelvis urothelium morphology (2); double kidney pelvis (2)
